HA-100
Homo sapiens, Probes & Drugs

Targets (9):
- BLM (BLM RecQ like helicase): biochemical pActivity 4.7
- CHRM1 (cholinergic receptor muscarinic 1): biochemical pActivity 5.65
- CYP3A4 (cytochrome P450 family 3 subfamily A member 4): biochemical pActivity 5.4
- HIF1A (hypoxia inducible factor 1 subunit alpha): biochemical pActivity 4.8
- LMNA (lamin A/C): biochemical pActivity 5.35
- MAPT (microtubule associated protein tau): biochemical pActivity 5.6
- NFKB1 (nuclear factor kappa B subunit 1): biochemical pActivity 4.55
- THPO (thrombopoietin): biochemical pActivity 4.6
- TSHR (thyroid stimulating hormone receptor): biochemical pActivity 7.5
